microRNA set: GO0005499 vitamin d binding
Species: Mus musculus
Database: miEAA, miRWalk GO mature

microRNAs (1):
- mmu-miR-298-5p
